# PMC10132153-jciinsight-8-167566-s084.xlsx-RNA-Up-RNAs That Were Increased In The TGF-β1 Treated Samples P 0 05 T-Test TGF-β1 Control Ratio 1 N 1436

Organism: Homo sapiens
Source: Enrichr library Rummagene signatures
Set type: gene sets mined from supplementary tables of open-access papers
Resource: https://rummagene.com/

Labelled up (1293):
ABCE1, ABHD10, ABL1, ACACA, ACADL, ACLY, ACOX3, ACP1, ACSM4, ACTA2, ACTN1, ACTR2, ACTR3, ACVR1, ACVR2A, ADAM12, ADAM19, ADAMTS10, ADAMTS6, ADCY7, ADGRG2, ADK, ADM2, ADNP2, ADO,
ADPRS, ADSS2, AEBP1, AFF3, AFG3L2, AFTPH, AGA, AGPAT4, AGPAT5, AGPS, AGTRAP, AHCYL1, AKT3, AKTIP, ALDH18A1, ALDH1B1, ALDH1L2, ALG2, ALKBH1, ALKBH5, ALKBH8, ALPK2, AMACR, AMIGO2, AMMECR1,
AMMECR1L, ANKLE2, ANKRD11, ANKRD40, ANKRD44, ANKRD52, ANXA2, ANXA2P2, ANXA3, ANXA5, AOPEP, AP1G1, AP2M1, AP4E1, APAF1, APBB2, ARF1, ARF4, ARFGAP3, ARHGAP31, ARHGAP32, ARHGAP9, ARHGEF2, ARHGEF40, ARIH2,
ARL10, ARL13B, ARL4A, ARL4D, ARL5B, ARMC6, ARPP19, ARSB, ARVCF, ASCC2, ASIC2, ASNS, ASPHD1, ASPHD2, ASPN, ATAD1, ATAD3A, ATAD3B, ATAD3C, ATOSB, ATP10A, ATP13A2, ATP5F1E, ATP5F1EP2, ATP6V0A2,
ATP6V1D, ATP6V1E1, ATP6V1E2, ATP6V1G1, ATPSCKMT, ATXN1, AVEN, AXL, AZIN2, B4GALT1, B4GALT4, B4GALT7, BAK1, BBOF1, BBS7, BCAT1, BCOR, BGN, BHLHE40, BIRC8, BLMH, BLOC1S2, BLTP2, BLTP3A, BMAL1,
BMP1, BMPR1A, BMPR2, BNIP1, BOP1, BTF3L4, BUD31, BYSL, C1QTNF3, C2CD3, CAAP1, CALCOCO2, CALD1, CALHM5, CALM2, CAMK1D, CANX, CAP1, CAP2, CAPZB, CARS1, CAV2, CAVIN1, CBFB, CBL,
CCDC167, CCDC6, CCN2, CCNA2, CCNB1IP1, CCNJ, CCNY, CCPG1, CCT4, CCT5, CCZ1, CCZ1B, CDC25C, CDC42EP1, CDC42EP3, CDC42SE1, CDC42SE2, CDH2, CDK6, CDK7, CDKN2A, CDKN2B, CDR2L, CEBPG, CELF1,
CEMIP2, CEP76, CERS5, CES1, CES1P1, CGAS, CHAC1, CHD7, CHFR, CHIC2, CHMP2B, CHORDC1, CHPF, CHST3, CHSY3, CHURC1-FNTB, CILP2, CISD2, CKAP4, CLCN5, CLIC3, CLIC4, CLPP, CMC2, CMKLR2,
CMPK1, CMSS1, CNN1, CNN3, CNOT6L, CNTROB, COA4, COA7, COG3, COG5, COL11A1, COL16A1, COL1A1, COL1A2, COL3A1, COL4A1, COL4A2, COL5A1, COL5A2, COL6A3, COL7A1, COL8A1, COL8A2, COMMD2, COP1,
COPA, COPB1, COPS3, COPS7A, COQ10B, COX20, COX7A2L, COXFA4, CPEB4, CRABP2, CRB1, CREB3L2, CRLF1, CRLS1, CRY1, CSNK2A1, CSNK2A2, CSNK2A3, CSPG4, CSRNP1, CSRP2, CTAGE1, CTAGE15, CTAGE4, CTAGE6,
CTAGE8, CTAGE9, CTH, CTHRC1, CTIF, CTPS1, CUL1, CXXC5, CYC1, CYCS, DACT1, DAZAP1, DCAF12, DCBLD1, DCK, DCLK2, DCUN1D3, DCUN1D4, DCUN1D5, DDIT3, DDIT4, DDX21, DDX49, DDX55, DENND1B,
DERL1, DESI1, DHX16, DICER1, DLC1, DLG1, DNAJB11, DNAJB14, DNAJB4, DNAJB9, DNAJC1, DNAJC10, DNAJC12, DNAL1, DOCK9, DPT, DPY19L1, DPYSL3, DR1, DSE, DTD1, DTD2, DUSP22, DYNLL1, DYNLT3,
DYRK2, DYRK4, EARS2, EBNA1BP2, ECE2, EDEM3, EDIL3, EEF1AKMT2, EEF1B2, EEF1E1, EEIG1, EGR2, EIF1AX, EIF1AY, EIF2S2, EIF3B, EIF3J, EIF3M, EIF4E2, EIF4EBP1, EIF4G2, EIF5, ELAPOR1, ELN, ELP3,
ELP4, EMC1, EMC7, ENC1, ENO1, ENOPH1, ENTPD7, EPHB2, EPRS1, ERBIN, ERCC2, ERCC4, ERCC8, ERGIC2, ERLEC1, ERN1, ERRFI1, ETF1, ETV5, ETV6, EXOC5, EXOSC5, EXOSC6, EXOSC8, EXOSC9,
EZH2, FADS3, FAF2, FAM169A, FAM177A1, FAM204A, FAM216A, FAM229B, FAM241A, FAM3C, FAP, FAR1, FARSB, FBN1, FBXL22, FBXO7, FERMT2, FGF2, FHIP2A, FHL3, FIBCD1, FITM2, FKBP11, FKBP14, FKBP2,
FKBP3, FKBP9, FLNA, FLNB, FLNC, FNDC3A, FNDC3B, FNIP2, FNTB, FOXD1, FOXP4, FOXS1, FRMD6, FSTL1, FSTL3, FTSJ1, FZD8, G3BP1, GABARAPL2, GADD45B, GALNT10, GALNT2, GAN, GANAB, GARS1,
GAS7, GATA6, GBP1, GBP2, GBP3, GCC1, GCLM, GDI2, GFM1, GFPT1, GFPT2, GFUS, GGCT, GHITM, GID8, GJA1, GLI1, GLI2, GLIPR2, GLOD4, GLRX2, GLRX3, GLS, GLT8D2, GLUD1,
GLUD2, GMCL1, GMCL2, GMNN, GMPPA, GMPPB, GNA13, GNB1, GNB4, GNL2, GNPNAT1, GOLGA2, GOLIM4, GOLT1B, GOPC, GORASP2, GOT1, GPBP1L1, GPKOW, GPT2, GPX8, GRB10, GRB2, GREB1L, GRIP1,
GRK6, GRPEL2, GSK3B, GTF2A2, GTF2E2, GTF2H3, GTF3C6, GTPBP2, GXYLT2, H4C1, H4C11, H4C12, H4C13, H4C14, H4C15, H4C16, H4C2, H4C3, H4C4, H4C5, H4C6, H4C8, H4C9, HACD1, HAPLN1,
HAPSTR1, HAX1, HBEGF, HDAC6, HDLBP, HERPUD1, HES6, HHAT, HINT3, HM13, HMBOX1, HMCN1, HMGCR, HMGXB3, HNRNPAB, HNRNPDL, HNRNPH1, HOMER1, HSD17B12, HSP90B1, HSP90B2P, HSPA13, HSPA5, HSPA9, HSPB1,
HTT, HYOU1, IARS1, IBTK, ICE1, ID4, IFNGR1, IFRD1, IFRD2, IFT20, IGF1, IGFBP3, IGFBP7, IKBIP, IL11, IL1RAP, IL21R, IMPACT, INHBA, INHBE, INO80E, INPP5F, INSIG1, INSIG2, INTU,
ISOC2, ITGA11, ITGA5, ITGA9, ITGB1, ITGBL1, ITPR1, ITPRIPL2, IVNS1ABP, JMJD6, JPH2, JTB, JUNB, KANK4, KANSL2, KARS1, KATNBL1, KCMF1, KCNG1, KCNH1, KCNT2, KCNU1, KCTD11, KCTD5, KDELR2,
KDELR3, KDM4B, KHNYN, KIAA1958, KIF21A, KIF26B, KIF3C, KLC1, KLF10, KLF16, KLF7, KLHDC10, KLHDC7B, KLHL15, KLHL2, KLHL28, KLHL42, KLHL7, KMT5A, KPNA3, KPNA4, KRT7, KRT81, KSR1, LARP4B,
LATS1, LCA5L, LDB3, LDHA, LGMN, LIF, LIG3, LIMA1, LIMK2, LIMS1, LIMS2, LMAN1, LMBRD2, LMCD1, LMLN, LMO4, LMO7, LONP1, LOX, LOXL2, LOXL3, LPGAT1, LRFN1, LRP12, LRP8,
LRRC59, LRRC8A, LSM8, LTB4R, LTN1, MACO1, MAGOH, MAIP1, MAMDC2, MAMDC4, MANF, MAP3K2, MAP7D1, MAPK6, MAPK8, MAPRE1, MARS1, MAST2, MATN3, MB21D2, MBD1, MBNL1, MCAT, MCU, MDFI,
ME1, ME2, MEAK7, MED13, MED14, MED20, MED21, MED31, MED8, MEGF6, MEOX1, METAP1, METTL1, METTL26, METTL2A, METTL2B, METTL4, MEX3B, MEX3C, MGAT2, MIA2, MICAL2, MICALL1, MICOS13, MIEF1,
MIMS1, MLLT11, MMADHC, MOGAT2, MORF4L2, MPHOSPH10, MPST, MPZL1, MRAS, MRC2, MRPL1, MRPL19, MRPL24, MRPL4, MRPL47, MRPL54, MRPS35, MRRF, MSRB3, MTDH, MTF1, MTFP1, MTFR1, MTHFD1L, MTHFD2,
MTHFD2L, MTMR2, MTMR6, MTX2, MUS81, MXD1, MYBBP1A, MYDGF, MYH9, MYL12A, MYL12B, MYL6, MYL9, MYO1E, MYO1H, MYOCD, NACC2, NADK2, NALCN, NARS1, NAT14, NAV3, NBAS, NCKAP5L, NCOA7,
NDEL1, NDUFA12, NDUFA8, NDUFAF2, NDUFAF4, NDUFB9, NEDD1, NEDD9, NEGR1, NEK7, NFATC1, NFE2L1, NFKBIZ, NIBAN1, NIPA2, NKAPD1, NKIRAS2, NME1, NNMT, NOL10, NOL7, NOP16, NOP58, NOX4, NPAS2,
NPR3, NPW, NR1H2, NRAS, NRBF2, NREP, NRG1, NSF, NSUN3, NT5DC2, NTM, NTMT1, NUAK1, NUCB2, NUDCD2, NUP107, NUP210L, NUP42, NUP58, NXPH4, OAT, ODC1, OGFOD1, OGT, OLFM2,
OSBPL10, OSBPL6, OSTC, OSTM1, P3H1, P3H4, P4HA1, P4HA2, P4HA3, P4HB, PAFAH1B1, PAFAH1B2, PAG1, PAICS, PANK3, PAPPA2, PAPSS1, PAQR3, PARVA, PAWR, PCCB, PCDH1, PCK2, PCMT1, PDCD11,
PDCD2, PDCD5, PDCL3, PDE4D, PDGFA, PDGFC, PDGFRB, PDHB, PDIA3, PDIA4, PDIA5, PDIA6, PDLIM4, PDLIM5, PDLIM7, PELO, PFDN1, PFDN6, PFN1, PGAP1, PGGT1B, PGM3, PHGDH, PHLDB1, PIGB,
PIGH, PIK3R6, PIM1, PIN1, PKD1, PLAA, PLCB4, PLEKHA3, PLEKHB2, PLK3, PLOD1, PLOD2, PLOD3, PLS3, PLXDC2, PLXNA1, PLXNA2, PMEPA1, PNMA1, PODNL1, POGLUT2, POLG, POLR1G, POLR2K, POLR3B,
POLR3E, POLR3H, POMT2, POU2F2, PPFIA1, PPIB, PPP1R12A, PPP1R13L, PPP1R14B, PPP1R15B, PPP2R2D, PPP2R5E, PPP3CA, PPP4R2, PRADC1, PRCC, PRDM1, PRDX4, PRDX6, PRELID1, PRG4, PRICKLE1, PRICKLE2, PRKAA1, PRKAB2,
PRKAR2A, PRMT6, PROSER1, PRR5L, PRRC1, PRSS23, PSAT1, PSMA3, PSMA5, PSMB3, PSMC4, PSMD11, PSMD14, PSME4, PSMG1, PSPH, PTAR1, PTBP3, PTEN, PTPDC1, PTPN4, PTPRF, PWP1, PXDC1, PXDN,
PYCR1, PYGO2, PYROXD1, QRSL1, R3HDM1, RAB10, RAB18, RAB1A, RAB2A, RAB39B, RABGGTB, RAI14, RALA, RANBP1, RAP1GDS1, RAP2C, RASAL2, RASGRF2, RASL11B, RBBP8, RBP1, RCC1L, RCL1, RCN3, RDX,
REEP4, RELL1, REXO2, RFLNB, RHBDD3, RHEB, RHOA, RHOB, RIOK2, RLIM, RMND5A, RNASEH1, RNF10, RNF11, RNF121, RNF139, RNF150, RNF181, RNF217, RNF41, RNF6, RPAIN, RPGRIP1L, RPL24, RPL38,
RPL4, RPN1, RPN2, RPS14, RPS18, RPS6, RPS6KB1, RPS6KC1, RRN3, RRN3P2, RRP15, RRP1B, RRP9, RSL24D1, RSU1, RTCA, RTKN2, RTN3, RTRAF, RUNX1, RUSC2, RWDD2A, RYBP, RYR2, S100A16,
SAMD11, SAR1A, SARAF, SARS1, SBDS, SC5D, SCAF1, SCAF11, SCAMP2, SCFD1, SCMH1, SCN9A, SCRG1, SCUBE3, SCX, SDC1, SDC2, SDHB, SEC14L1, SEC14L2, SEC23A, SEC23B, SEC24A, SEC24D, SEC61A1,
SEC61A2, SEC61B, SEC61G, SEC63, SEL1L, SEL1L3, SELENOF, SELENOM, SELENOS, SEMA3C, SEMA7A, SEPHS2, SEPTIN2, SEPTIN6, SERAC1, SERBP1, SERINC5, SERP1, SERPINE1, SERPINE2, SERPINH1, SERTAD4, SESN2, SETD3, SFRP4,
SFXN4, SGCG, SGPL1, SGPP1, SGTB, SH3PXD2A, SH3RF3, SHLD2, SHMT2, SHOC2, SHQ1, SIAH2, SIKE1, SKIL, SLC10A3, SLC12A2, SLC16A1, SLC16A2, SLC17A9, SLC1A4, SLC22A23, SLC25A13, SLC25A32, SLC26A2, SLC27A4,
SLC2A13, SLC31A1, SLC33A1, SLC35A2, SLC35B1, SLC35D1, SLC35F6, SLC38A1, SLC39A14, SLC39A9, SLC3A2, SLC41A1, SLC41A2, SLC46A3, SLC4A2, SLC52A1, SLC52A2, SLC71A1, SLC7A1, SLC7A11, SLC7A5, SLC7A6, SLC9A1, SMAD7, SMCO4,
SMG9, SMIM13, SMU1, SMYD2, SMYD3, SNAI1, SNF8, SNRPC, SNRPG, SNRPGP15, SNX24, SNX30, SORBS1, SORBS2, SOX6, SPARC, SPCS3, SPDL1, SPECC1, SPHK1, SPIRE1, SPOCK1, SPPL2A, SPSB1, SPTLC2,
SQLE, SRA1, SRF, SRM, SRP19, SRP54, SRPRA, SRPRB, SRPX2, SSBP1, SSPN, SSR1, SSR3, STARD4, STARD7, STK38L, STOML1, STRN3, STT3A, STT3B, STX16, STX18, STX2, SURF4, SURF6,
SYBU, SYNCRIP, SYNE1, SYT7, SYTL5, SYVN1, TAB2, TACC3, TAF13, TAF1D, TAF9, TAGLN, TAPT1, TARS1, TASOR2, TBC1D10A, TBL2, TCEA1, TCF3, TCF4, TDG, TEAD1, TENT4A, TENT5A, TERF2IP,
TET3, TEX2, TFEC, TFRC, TGFB1, TGFB2, TGFBI, TGIF2, THBS1, THBS2, THY1, TIMP1, TLE4, TLNRD1, TM6SF1, TM9SF2, TM9SF3, TMA16, TMBIM6, TMC7, TMCO1, TMED10, TMED7, TMED7-TICAM2, TMED9,
TMEM106A, TMEM126A, TMEM165, TMEM167A, TMEM185B, TMEM213, TMEM263, TMEM268, TMEM33, TMEM38B, TMEM59, TMEM59L, TMEM87B, TMPO, TMX1, TNFAIP1, TNFAIP6, TNFRSF10A, TNFRSF10B, TNFRSF10C, TNFRSF10D, TNFRSF12A, TNNT2, TNS1, TP53I13,
TPM1, TRAF3, TRAF5, TRAM2, TRAP1, TRIB3, TRIM24, TRIM62, TRMU, TRNT1, TRPS1, TRUB1, TSC22D3, TSG101, TSN, TSPAN2, TSR3, TSTD2, TTC13, TTC27, TTC39B, TTC9C, TUBB2B, TUBB6, TUBE1,
TUFT1, TXNDC12, TXNDC5, TXNDC9, UAP1, UBA2, UBAP1, UBE2A, UBE2D2, UBE2J1, UBE2K, UBE2M, UBE2V2, UBE3A, UBE3C, UBP1, UBQLN1, UBTD2, UCHL1, UCK2, UFL1, UFM1, UGDH, UGGT1, UGGT2,
ULBP1, ULBP2, ULBP3, UNC5B, UNC5D, UQCC4, UQCRC1, USB1, USO1, USP38, UTP11, UVRAG, VAMP7, VAPA, VASP, VBP1, VCAN, VDR, VEGFA, VMP1, VPS36, VTI1B, WAPL, WDFY2, WDR41,
WDR46, WNT5B, WSB2, XAF1, XBP1, XIAP, XPO5, XPOT, XRCC4, XYLT1, YARS1, YEATS4, YIF1A, YIPF5, YKT6, YME1L1, YOD1, YRDC, YWHAG, YWHAZ, ZBTB8B, ZCCHC7, ZCCHC8, ZCWPW2, ZDHHC18,
ZDHHC20, ZFAND3, ZFHX2, ZFYVE9, ZKSCAN5, ZNF213, ZNF266, ZNF281, ZNF35, ZNF362, ZNF365, ZNF561, ZNF562, ZNF592, ZNF668, ZNF770, ZNF804A, ZNF821

Study: PMC10132153
